Podocyte, Epithelium
Mus musculus, CellMarker 2.0

Cell Ontology: CL:0000653
Papers: Renal-Tubule Epithelial Cell Nomenclature for Single-Cell RNA-Sequencing Studies. Journal of the American Society of Nephrology : JASN 2019 (PMID 31253652)
Tissue: Epithelium
Condition: normal

Marker genes (2):
- Nphs1 (nephrosis 1, nephrin): review (PMID 31253652)
- Nphs2 (nephrosis 2, podocin): review (PMID 31253652)
